# TNFAIP8L1

Organism: Homo sapiens
Source: miEAA, NPInter mature

microRNAs (14):
hsa-miR-1245a, hsa-miR-134-5p, hsa-miR-140-3p, hsa-miR-141-3p, hsa-miR-149-3p, hsa-miR-199a-5p, hsa-miR-199b-5p, hsa-miR-3118, hsa-miR-339-3p, hsa-miR-373-3p, hsa-miR-513c-5p, hsa-miR-514b-3p, hsa-miR-541-3p, hsa-miR-562
